Organism: Caenorhabditis elegans
Source: WormEnrichr library GO Biological Process GeneRIF
Set type: genes linked to the term through PubMed papers that mention both

Genes (41):
apl-1, atx-2, cdc-42, ced-1, ced-10, dyn-1, eff-1, egl-19, egl-4, gdi-1, gop-1, hid-1, ife-1, ifta-2, let-23, lst-4, madd-3, mbl-1, mef-2, mir-1, mir-51, nhr-49, ppk-3, rab-10, rab-11.1,
rab-5, rab-7, rbg-3, rei-1, slo-1, slo-2, sng-1, snx-1, tbc-2, tub-1, unc-108, unc-2, unc-73, vab-1, vps-45, wsp-1

Set: Rab protein signal transduction (GO:0032482)
